cognitive impairment
Homo sapiens, Harmonizome dataset HPO Gene-Disease Associations

Abnormality in the process of thought including the ability to process information. (Human Phenotype Ontology, HP_0100543)

Link: http://compbio.charite.de/hpoweb/showterm?id=HP:0100543
Set type: phenotype
Association: gene-phenotype associations by mapping disease genes to disease phenotypes
Measurement: association by data aggregation

Genes (904):
ANKRD11, TSC2, GNPTAB, IL23R, CYP2U1, MTRFR, ARID1B, BBS1, TULP1, GP1BB, HRAS, CHRNG, TUB, SERPINI1, B3GNT1, KDM6A, ADAMTSL2, NF1, HEXA, FSCN2, SLC25A19, PTCHD1, CLIP2, MAPT, SLC46A1,
KIT, RAB39B, CUL4B, TTC19, RPE65, CIB2, ACOX1, PEX2, HES7, USB1, HCCS, CBS, SLC52A3, KCNQ1OT1, SNX3, ABCD1, TSPAN7, COL18A1, BBIP1, MT-TH, SLC26A4, MAP2K2, FOXI1, MGP, GABRD,
HLA-DRB1, RNASEH2B, ATP13A2, ALDH18A1, DPAGT1, GALC, CSF1R, POLG, RAD51C, GPC6, RMRP, FAT4, LEMD3, PEPD, JPH3, ATP6V0A2, IFT27, GPC3, GORAB, ALOX12B, PDE6D, MANBA, IVD, DNMT1, MPDU1,
ERCC2, SMARCB1, SYN1, COX7B, ZNF711, MT-ND5, CHD7, MT-TW, MGAT2, CEP164, ERCC4, MT-ND1, UBQLN2, B3GLCT, FRAS1, RNASEH2C, SH2B1, HDAC4, MT-CO1, NHP2, FGFR1, RBBP8, ORC4, BRCA2, PALB2,
SCN1A, ALX4, ATP1A2, LRP5, TP53, ATXN3, YARS2, POMK, RLBP1, TP63, MSH2, WDR81, NAA10, FUCA1, MT-TF, CLN6, BAZ1B, AARS2, AGGF1, MEOX1, SPG21, MERTK, ALG6, HARS2, HEPACAM,
LRAT, TBX1, CEP41, ATN1, CEP152, POMT2, NOTCH3, ZBTB20, HSD17B4, PRPS1, NRL, IGF1R, CTDP1, NMNAT1, PDE6B, NAGS, IQCB1, NECTIN1, KCNE5, BCOR, PTS, NIPBL, RAF1, ABCB7, MBD5,
ARL6, GLRA1, EIF2B3, EIF2B5, CTSK, EVC2, EXT2, MT-TS2, USH2A, AMN, OTX2, PRPH2, ADRA2B, DCAF17, RAB27A, HHAT, TBX4, TCIRG1, PRKCG, PEX26, ACTG1, PROP1, TCF12, MMADHC, ITPR1,
LRP2, MAPK1, POMGNT1, FAM20A, DYM, ORC6, EYS, NHS, BSCL2, KDM5C, SAG, FREM2, ATP8A2, LARS2, ATRIP, B9D1, TNFSF11, ZBTB24, PDE4D, P2RY11, LFNG, RNASEH2A, LMNA, PQBP1, SKI,
TBC1D20, GDF5, ALG13, BEST1, MCOLN1, PRPF8, CHRM3, ABCC9, NSD1, MAOA, BRIP1, NEU1, PAFAH1B1, UBA1, ESCO2, HYCC1, KCNQ3, NEXMIF, CTSH, TCTN2, IKBKG, TSFM, VCP, CTC1, EVC,
NRTN, PROKR2, GRN, HBA2, LYST, PORCN, CPLANE1, ASL, DMD, RD3, RP2, KRT16, RP1, SOX3, SLC3A1, NSUN2, CNGB1, HESX1, COL3A1, SOX2, KIF11, BBS10, NIPAL4, FLI1, PRDM16,
ECM1, MEF2C, KMT2D, HDAC8, IL1RAPL1, AGL, GNAQ, RGR, ATP10A, ABCA5, STS, ALG2, KLHL7, FIG4, GNPTG, CSPP1, MPST, GUCA1B, ALG3, INPP5E, MEFV, UBE3B, ORC1, AUH, BMP2,
SDHAF1, PEX16, AGA, NRAS, FKRP, GALT, HLA-DQB1, DSE, FANCD2, TTR, CA2, TRPS1, STAT4, CLCN7, EPM2A, MTO1, SDCCAG8, PAX8, C4A, DKC1, CDHR1, ATXN2, ATP7A, SALL1, TIMM8A,
GM2A, TMEM138, UPF3B, CAV1, GBA2, SDHA, PRCD, TREX1, APTX, APOE, FGFR3, MYO7A, ASXL1, SPG7, NR4A2, MVK, SMC3, MCPH1, CA4, AMMECR1, ALDH3A2, MT-TK, RAD21, ASPA, B3GALT6,
CLCF1, BBS12, FANCC, GRIP1, NTNG1, MT-TS1, TPO, OPA3, ABCA4, PEX19, RET, SLC2A1, ATXN1, PANK2, ASAH1, RXYLT1, PPT1, CANT1, B3GALNT2, SLC6A8, MAGT1, RDH12, EIF2AK3, CTSF, NKX2-1,
SCN4A, EYA1, FTL, PTDSS1, MYD88, GATA4, TFAP2B, ALDH5A1, MARS2, EPG5, PEX13, DNMT3B, TWIST1, SRCAP, CTSA, CC2D2A, PREPL, DNAJC5, NKX2-5, PEX12, RAB40AL, AGPAT2, FAM161A, TAT, YWHAE,
TSC1, RAB3GAP1, WRAP53, CLMP, CA8, SOX10, GNAS, LIMK1, INSR, CEP290, FKTN, DUOXA2, TRIM32, RHO, EHMT1, MATR3, RPGRIP1L, SUMF1, NTRK1, OPHN1, CRBN, CCBE1, GPC4, LAMP2, H19,
CNTNAP2, MT-CO2, IDH3B, CRX, KRT86, EZH2, PIGL, EOGT, PRRT2, PHF8, PTPN22, GDF6, SNAP29, ALG12, LCA5, ATXN7, CLN5, ANK1, UBE3A, CHL1, IDUA, NHLRC1, KCNJ13, PDGFRB, ZNF513,
CLPP, PSEN2, NSD2, HTRA1, RBP3, MKKS, CDC6, IL12RB2, PAX1, SIL1, RFC2, SOST, EIF2B2, ARHGEF6, RIPK4, HNF1B, ARVCF, VAMP1, TBL2, CRB1, KIZ, DIS3L2, C19orf12, KCNQ2, PTPN11,
ACVR1, GLI3, LETM1, EPHX1, MESP2, MT-TQ, ADA2, GJA1, PRICKLE2, VPS13B, BUB1, CRLF1, GTF2I, SLC12A6, RP9, PHF6, HLA-B, MT-TL1, RB1, BBS4, PYCR1, CLRN1, TINF2, AKT1, CCDC78,
TCTN3, PAK3, IL10, ERCC8, BRAF, KIF7, C9orf72, CCDC22, SETBP1, RBPJ, GHR, LIG4, SLC7A14, ATP7B, IMPG2, AASS, ALMS1, HCRT, OCA2, EDNRB, SNCA, ROR2, OGDH, SMARCE1, CNTN2,
MECP2, ROM1, KCNT1, GJC2, AIFM1, SLC25A4, CHRNA7, PAX3, VPS13A, BBS9, FLII, PPM1B, TGM1, PCCA, FOXE1, DHCR24, DCX, SKIC3, EDN3, ELN, PINK1, PHYH, CHST14, CYP27A1, BUB1B,
SEMA4A, TERC, RRM2B, CHCHD10, TCOF1, DHDDS, DARS2, KAT6B, ERCC1, CTNND2, MID2, SLC9A6, KRT6A, FGD1, UFD1, XYLT1, ECE1, FANCE, DPM1, PTCH1, TUBGCP6, FLNA, RTEL1, ZNF81, AGTR2,
YAP1, CFAP418, GBA1, UMPS, EXT1, RAB3GAP2, MTRR, MT-TP, SHOC2, MMACHC, NOP10, NAGA, BLM, PEX11B, NPHP3, TYROBP, OCRL, PSMB8, CDKL5, SUCLA2, GDI1, NR2E3, SC5D, SNAI2, MED12,
ATRX, ZNF365, FBN1, NSDHL, TG, LTBP2, EFNB1, SNRPN, KCNJ8, PDE6A, DLD, ZC4H2, BBS7, PCDH15, AIPL1, L1CAM, CNGA1, APP, ARSA, RBM28, SYNJ1, SLC52A2, PRPF31, HSPG2, GMPPB,
MEIS2, HMGA2, GBE1, LIPA, ERF, ATM, TMEM70, FLNB, CPAP, TLR4, ZDHHC9, TOPORS, PEX7, TMEM237, FA2H, ATXN10, CRPPA, RAB18, PDE6G, SLC6A19, PCNT, VIPAS39, KRT83, GUCY2D, CDH23,
ACTB, CASK, IMPDH1, ROGDI, KCNJ10, PEX6, ATP1A3, SLX4, MLH1, MSH6, CDT1, MT-ND4, FMR1, GLB1, FANCG, PDGFB, GJB4, PLP1, PAX6, NELFA, EIF2B4, ARL2BP, USH1G, RPS6KA3, MLYCD,
FANCB, DSG4, KIF22, TBX2, SOX11, HBA1, GCH1, UBR1, ROBO3, RAI1, IRF6, HTT, SMARCA2, PSEN1, EMX2, KRT81, SIX3, MIPOL1, MYO5A, FOXG1, ADAMTS10, COL4A1, INVS, PRPF6, DUOX2,
ZNF423, PIEZO2, LHX3, IFT140, COMT, HPRT1, CD96, ACTA2, SMAD4, NDP, ALDH7A1, PEX10, NPC1, CST3, FANCF, KIFBP, KCND3, CAMKMT, PMS2, RARB, HDAC6, IQSEC2, PDE11A, LMNB2, ARX,
ASCL1, ERCC5, TCF4, GJB6, MBTPS2, HIRA, TMEM216, SPG11, DOCK6, SIX6, FANCM, PCCB, DISC2, NDE1, PAH, SNRNP200, EFTUD2, GPHN, NBN, SPATA7, PRPF3, WFS1, DLL3, SLC20A2, GDNF,
SLC5A5, PEX3, PEX1, ACSL4, ARID1A, TMCO1, CNTN4, LHX1, MFN2, CUBN, GJB2, CHMP2B, SATB2, EIF2B1, SEMA3E, CTNS, LMNB1, MT-ND6, EMG1, ALG9, WDPCP, ZFP90, VLDLR, SBDS, KRT17,
SAMHD1, SPAST, DLG3, LHX4, PRNP, ADAR, SMOC1, CSTB, SLC2A10, NEK2, VPS33B, RNF213, SHH, L2HGDH, CYFIP1, IGBP1, HGSNAT, BBS2, TMEM231, RPGR, HEXB, CP, ATR, NFIX, OFD1,
GCDH, MKS1, SNCB, TERT, POMT1, ALG1, POLR1C, GLRB, GTF2IRD1, MTFMT, BDNF, PRKAR1A, POLR1D, NOTCH1, CHN1, ARHGAP31, GJB3, ITGA7, SYP, C12orf57, KCNAB2, FGF14, SEMA5A, SHANK3, GUSB,
MMUT, HSD17B10, NPHP4, FGFR2, SMC1A, SLC29A3, TREM2, ZNF674, DOLK, FANCL, RNU4ATAC, WIPF1, USH1C, WDR45, NAGLU, QDPR, LIPN, RPGRIP1, FTSJ1, FOS, SIM1, SLC16A2, LARGE1, PEX14, CISD2,
CERKL, PIK3CA, AMER1, PCARE, SCN2A, COL2A1, CYP4F22, IYD, MAP2K1, MFSD8, BMP4, SNX10, POU1F1, CRKL, ARL13B, LRRK2, WNT5A, ERCC6, GDF3, KRAS, FNBP4, KRT6B, CLN3, UGT1A1, TMEM67,
MAK, BBS5, DMPK, TWNK, FANCA, IFIH1, MT-CO3, PTEN, PHF21A, TSHR, SLC6A5, PPP2R2B, TCTN1, FANCI, TTC8, MOG, IGF2, WASHC5, PSAP, ARG1, COASY, STRA6, NOD2, POMGNT2, TBCE,
HCFC1, USP9X, PEX5, BCR, BUB3, AP1S2, NPHP1, PHOX2B, LZTFL1, CLN8, SPINK5, TNFSF4, PRPF4, TBP, WT1, XPA, ZNF41, GLA, RNF216, ABCA12, ITM2B, SMARCA4, WAS, PUS1, PLA2G6,
NPC2, CEP57, PROM1, AHI1
